GO0004867 serine type endopeptidase inhibitor activity
Homo sapiens, miEAA, miRWalk GO mature

microRNAs (63):
hsa-let-7a-5p, hsa-let-7d-5p, hsa-miR-1-3p, hsa-miR-101-3p, hsa-miR-103a-3p, hsa-miR-106a-5p, hsa-miR-106b-5p, hsa-miR-122-5p, hsa-miR-124-3p, hsa-miR-1260b, hsa-miR-128-3p, hsa-miR-130a-3p, hsa-miR-132-3p, hsa-miR-138-5p, hsa-miR-143-3p, hsa-miR-145-5p, hsa-miR-146a-5p, hsa-miR-148b-3p, hsa-miR-155-5p, hsa-miR-15a-5p, hsa-miR-15b-5p, hsa-miR-16-5p, hsa-miR-17-5p, hsa-miR-182-5p, hsa-miR-186-5p,
hsa-miR-196a-5p, hsa-miR-204-5p, hsa-miR-20a-5p, hsa-miR-20b-5p, hsa-miR-21-5p, hsa-miR-222-3p, hsa-miR-224-5p, hsa-miR-24-3p, hsa-miR-26b-5p, hsa-miR-29a-3p, hsa-miR-29c-3p, hsa-miR-301a-3p, hsa-miR-30a-5p, hsa-miR-30c-5p, hsa-miR-30e-3p, hsa-miR-31-5p, hsa-miR-328-3p, hsa-miR-335-5p, hsa-miR-346, hsa-miR-34a-5p, hsa-miR-3620-3p, hsa-miR-372-3p, hsa-miR-373-3p, hsa-miR-375-3p, hsa-miR-423-3p,
hsa-miR-455-3p, hsa-miR-484, hsa-miR-500a-5p, hsa-miR-520c-3p, hsa-miR-532-3p, hsa-miR-615-3p, hsa-miR-616-3p, hsa-miR-7-5p, hsa-miR-92a-3p, hsa-miR-92b-3p, hsa-miR-93-5p, hsa-miR-98-5p, hsa-miR-99a-5p
